Disease: hearing loss, autosomal dominant 87
Species: Homo sapiens
Database: GenCC gene-disease validity submissions
Identifier: MONDO:0859525

Genes (1):
- PI4KB (phosphatidylinositol 4-kinase beta): limited (autosomal dominant, Labcorp Genetics (formerly Invitae)) PMID:31640787 PMID:33358777
